Gene set: LINC01118
Species: Homo sapiens
Database: Enrichr library lncHUB lncRNA Co-Expression
Set type: genes whose expression correlates most with the named gene across public RNA-seq samples
Resource: https://amp.pharm.mssm.edu/lnchub/

Genes (100):
- CH25H (cholesterol 25-hydroxylase)
- PFDN4 (prefoldin subunit 4)
- ZNF570 (zinc finger protein 570)
- CNMD (chondromodulin)
- GAGE12H (G antigen 12H)
- ROPN1 (rhophilin associated tail protein 1)
- GNG10 (G protein subunit gamma 10)
- GAGE13 (G antigen 13)
- GAGE12F (G antigen 12F)
- ASB3 (ankyrin repeat and SOCS box containing 3)
- XAGE3 (X antigen family member 3)
- CRABP2 (cellular retinoic acid binding protein 2)
- JMJD4 (jumonji domain containing 4)
- ENY2 (ENY2 transcription and export complex 2 subunit)
- TMEM65 (transmembrane protein 65)
- EID2 (EP300 interacting inhibitor of differentiation 2)
- ESX1 (ESX homeobox 1)
- ROPN1B (rhophilin associated tail protein 1B)
- CKLF-CMTM1 (CKLF-CMTM1 readthrough)
- OSTC (oligosaccharyltransferase complex non-catalytic subunit)
- ZNF461 (zinc finger protein 461)
- GAGE12G (G antigen 12G)
- NUDCD1 (NudC domain containing 1)
- ZNF607 (zinc finger protein 607)
- ETV3 (ETS variant transcription factor 3)
- KIN (Kin17 DNA and RNA binding protein)
- POLE4 (DNA polymerase epsilon 4, accessory subunit)
- GAGE1 (G antigen 1)
- SOCS5 (suppressor of cytokine signaling 5)
- ZNF7 (zinc finger protein 7)
- DUSP23 (dual specificity phosphatase 23)
- ZNF571 (zinc finger protein 571)
- GAGE12B (G antigen 12B)
- XAGE2 (X antigen family member 2)
- GAGE12E (G antigen 12E)
- DNAJC25-GNG10 (DNAJC25-GNG10 readthrough)
- SH2D1B (SH2 domain containing 1B)
- SUPT5H (SPT5 homolog, DSIF elongation factor subunit)
- HLA-B (major histocompatibility complex, class I, B)
- MEIKIN (meiotic kinetochore factor)
- ERLEC1 (endoplasmic reticulum lectin 1)
- FBXO11 (F-box protein 11)
- PAGE1 (PAGE family member 1)
- ZFP30 (ZFP30 zinc finger protein)
- RB1CC1 (RB1 inducible coiled-coil 1)
- UTP11 (UTP11 small subunit processome component)
- CATSPER1 (cation channel sperm associated 1)
- CKLF (chemokine like factor)
- GAGE12D (G antigen 12D)
- SSR2 (signal sequence receptor subunit 2)
- RDH10 (retinol dehydrogenase 10)
- XAGE1A (X antigen family member 1A)
- PI15 (peptidase inhibitor 15)
- ARL9 (ARF like GTPase 9)
- SLC50A1 (solute carrier family 50 member 1)
- ZNF567 (zinc finger protein 567)
- GAGE12C (G antigen 12C)
- ZNF260 (zinc finger protein 260)
- GABRP (gamma-aminobutyric acid type A receptor subunit pi)
- FHOD1 (formin homology 2 domain containing 1)
- ADRA2B (adrenoceptor alpha 2B)
- ETV3L (ETS variant transcription factor 3 like)
- TRNAU1AP (tRNA selenocysteine 1 associated protein 1)
- C11orf86 (chromosome 11 open reading frame 86)
- ZFP82 (ZFP82 zinc finger protein)
- AARD (alanine and arginine rich domain containing protein)
- FAM3C (FAM3 metabolism regulating signaling molecule C)
- ANKRD27 (ankyrin repeat domain 27)
- S100A6 (S100 calcium binding protein A6)
- GAGE2E (G antigen 2E)
- PIGC (phosphatidylinositol glycan anchor biosynthesis class C)
- KANTR (KANTR integral membrane protein)
- TMSB10 (thymosin beta 10)
- GDI2 (GDP dissociation inhibitor 2)
- CALM2 (calmodulin 2)
- GBGT1 (globoside alpha-1,3-N-acetylgalactosaminyltransferase 1 (FORS blood group))
- BOLA1 (bolA family member 1)
- COMMD5 (COMM domain containing 5)
- GUK1 (guanylate kinase 1)
- CATSPERT (catsper channel auxiliary subunit tau)
- C7orf33 (chromosome 7 open reading frame 33)
- PCMTD1 (protein-L-isoaspartate (D-aspartate) O-methyltransferase domain containing 1)
- CLVS1 (clavesin 1)
- RSU1 (Ras suppressor protein 1)
- OR2S2 (olfactory receptor family 2 subfamily S member 2)
- ZNF146 (zinc finger protein 146)
- FBL (fibrillarin rRNA 2'-O-methyltransferase)
- SERTAD3 (SERTA domain containing 3)
- XKR9 (XK related 9)
- SDHAF4 (succinate dehydrogenase complex assembly factor 4)
- RNF139 (ring finger protein 139)
- SUN3 (Sad1 and UNC84 domain containing 3)
- XAGE1B (X antigen family member 1B)
- PCGF1 (polycomb group ring finger 1)
- TIPRL (TOR signaling pathway regulator)
- LY6K (lymphocyte antigen 6 family member K)
- RBIS (ribosomal biogenesis factor)
- GAGE2A (G antigen 2A)
- LY6E (lymphocyte antigen 6 family member E)
- WFDC3 (WAP four-disulfide core domain 3)
